PD233549
Homo sapiens, Probes & Drugs

Targets (8):
- ALOX15 (arachidonate 15-lipoxygenase): biochemical pActivity 5.3
- ALDH1A1 (aldehyde dehydrogenase 1 family member A1): biochemical pActivity 5.05
- HPGD (15-hydroxyprostaglandin dehydrogenase): biochemical pActivity 4.9
- FFP: biochemical pActivity 4.85
- FTL (ferritin light chain): biochemical pActivity 4.6
- HSD17B10 (hydroxysteroid 17-beta dehydrogenase 10): biochemical pActivity 5.5
- APOBEC3G (apolipoprotein B mRNA editing enzyme catalytic subunit 3G): biochemical pActivity 4.37
- AMPC: biochemical pActivity 4.1
